Gene list: MP:0010507 shortened RR interval
Species: Mus musculus
Database: Enrichr library MGI Mammalian Phenotype 2017
Set type: genes associated with a phenotype

Genes (17):
- Phf19 (PHD finger protein 19)
- Lin28b (lin-28 homolog B)
- C9 (complement component 9)
- Pja2 (praja ring finger ubiquitin ligase 2)
- Vti1a (vesicle transport through interaction with t-SNAREs 1A)
- H1f10 (H1.10 linker histone)
- Mbd5 (methyl-CpG binding domain protein 5)
- Cbln3 (cerebellin 3 precursor protein)
- Rrad (Ras-related associated with diabetes)
- Hspb1 (heat shock protein family B (small) member 1)
- Far2 (fatty acyl CoA reductase 2)
- Cldn19 (claudin 19)
- Panx3 (pannexin 3)
- Trip13 (thyroid hormone receptor interactor 13)
- Vsig8 (V-set and immunoglobulin domain containing 8)
- Prkab1 (protein kinase, AMP-activated, beta 1 non-catalytic subunit)
- Fam161a (family with sequence similarity 161, member A)
